# VA neuron (part 1 of 2)

Organism: Caenorhabditis elegans
Source: WormBase anatomy annotations
Further genes annotated only to more specific terms: 367

Neuron class of twelve motoneurons, distributed along the ventral cord, which innervate ventral body muscles.

Genes expressed here (52):
- nssp-84 (neuronal small secreted protein): WBPaper00031532 | enriched, WBPaper00030839; WBPaper00037950
- efl-3 (Transcription factor efl-3): WBPaper00038399
- unc-4 (Homeobox protein unc-4): WBPaper00002281; WBPaper00004594; WBPaper00006176; 2 more | enriched, WBPaper00030839; WBPaper00037950; WBPaper00065841
- gab-1 (Gamma-aminobutyric acid receptor subunit beta): WBPaper00050266 | enriched, WBPaper00030839; WBPaper00037950; WBPaper00065841
- del-1 (Amiloride-sensitive sodium channel subunit alpha;Degenerin del-1): WBPaper00003757; WBPaper00050214 | enriched, WBPaper00030839; WBPaper00037950; WBPaper00065841
- egl-44 (TEA domain-containing protein;Transcription enhancer factor-like protein egl-44): enriched, WBPaper00065841 | partial, WBPaper00055360
- tba-1 (Tubulin alpha chain): WBPaper00002176
- unc-3 (Transcription factor unc-3): WBPaper00003083; WBPaper00032217 | enriched, WBPaper00030839; WBPaper00037950; WBPaper00065841
- lgc-35 (Gamma-aminobutyric acid receptor subunit beta): WBPaper00046442 | enriched, WBPaper00037950; WBPaper00065841
- F08G12.1 (Rab-like protein 6): WBPaper00031532 | enriched, WBPaper00030839
- nanp-1 (Phosphoglycolate phosphatase): WBPaper00025141; WBPaper00030839 | enriched, WBPaper00030839; WBPaper00037950; WBPaper00065841
- rig-6 (Contactin rig-6): WBPaper00033047 | enriched, WBPaper00030839; WBPaper00065841
- gpr-158 (G-protein coupled receptors family 3 profile domain-containing protein): WBPaper00030839 | enriched, WBPaper00030839; WBPaper00037950
- nlp-21 (Neuropeptide-Like Protein): WBPaper00030839 | enriched, WBPaper00030839; WBPaper00037950; WBPaper00065841
- lgc-38 (Gamma-aminobutyric acid receptor subunit beta): WBPaper00050266 | enriched, WBPaper00065841
- tig-2 (TGF-beta family profile domain-containing protein): WBPaper00025141; WBPaper00030839 | enriched, WBPaper00030839; WBPaper00037950
- lgc-36 (Ligand-Gated ion Channel): WBPaper00050266 | enriched, WBPaper00037950; WBPaper00065841
- sto-4 (Stomatin-4): WBPaper00030839 | enriched, WBPaper00030839; WBPaper00037950
- lgc-46 (putative ligand-gated ion channel 46): WBPaper00030839; WBPaper00050949 | enriched, WBPaper00030839
- dbl-1 (Protein dbl-1): WBPaper00003454 | enriched, WBPaper00037950; WBPaper00065841
- acr-14 (AcetylCholine Receptor): WBPaper00050949 | enriched, WBPaper00030839; WBPaper00037950; WBPaper00065841
- unc-8 (Degenerin unc-8): WBPaper00002646 | enriched, WBPaper00030839; WBPaper00037950; WBPaper00065841
- lin-29 (C2H2-type domain-containing protein;Zinc finger transcription factor lin-29): partial, WBPaper00055982
- lin-52 (Protein lin-52): WBPaper00031532 | enriched, WBPaper00030839
- acr-12 (AcetylCholine Receptor): WBPaper00042180 | enriched, WBPaper00030839; WBPaper00037950
- riok-1 (Serine/threonine-protein kinase RIO1): WBPaper00045385
- acr-15 (Acetylcholine receptor subunit alpha-type acr-15): WBPaper00030839 | enriched, WBPaper00065841
- nlp-9 (Neuropeptide-Like Protein): WBPaper00030839 | enriched, WBPaper00030839; WBPaper00037950; WBPaper00065841
- oig-1 (Immunoglobulin domain-containing protein oig-1): enriched, WBPaper00030839 | uncertain
- mec-12 (Detyrosinated tubulin alpha-3 chain): WBPaper00030839 | enriched, WBPaper00030839; WBPaper00037950
- acr-2 (Acetylcholine receptor subunit beta-type acr-2): WBPaper00035548; WBPaper00037700; WBPaper00042164 | enriched, WBPaper00030839; WBPaper00037950; WBPaper00065841
- lgc-37 (Ligand-Gated ion Channel): WBPaper00050266 | enriched, WBPaper00030839; WBPaper00037950; WBPaper00065841
- twk-7 (TWiK family of potassium channels protein 7): WBPaper00049960 | enriched, WBPaper00037950; WBPaper00065841
- syg-1 (Ig-like domain-containing protein;Synaptogenesis protein syg-1): WBPaper00025141; WBPaper00030839; WBPaper00033047 | enriched, WBPaper00030839; WBPaper00037950; WBPaper00065841
- bnc-1 (Basonuclin zinc finger protein homolog): WBPaper00050590 | enriched, WBPaper00037950; WBPaper00065841
- wrk-1 (Ig-like domain-containing protein): uncertain
- unc-2 (Voltage-dependent calcium channel type A subunit alpha-1): WBPaper00053608 | enriched, WBPaper00030839
- plr-1 (putative E3 ubiquitin-protein ligase plr-1): WBPaper00046126
- unc-77 (Sodium leak channel NALCN): WBPaper00025141; WBPaper00030839 | enriched, WBPaper00030839; WBPaper00037950; WBPaper00065841
- inx-12 (Innexin-12): WBPaper00034741
- nlg-1 (Carboxylesterase type B domain-containing protein;Neuroligin-1): WBPaper00035615; WBPaper00038444
- crim-1 (Cysteine-rich motor neuron 1 protein;Cysteine-rich motor neuron 1 protein-like): WBPaper00031016
- inx-3 (Innexin-3): WBPaper00034741
- fmi-1 (Cadherin EGF LAG seven-pass G-type receptor fmi-1): WBPaper00040906 | enriched, WBPaper00030839; WBPaper00037950
- unc-32 (V-type proton ATPase 116 kDa subunit a 1): WBPaper00004601
- unc-9 (Innexin;Innexin unc-9): WBPaper00034741 | enriched, WBPaper00030839; WBPaper00037950
- acc-4 (Acetylcholine-gated ion channel acc-4;Ligand-Gated ion Channel): WBPaper00030839 | enriched, WBPaper00030839; WBPaper00037950; WBPaper00065841
- trp-1 (Transient receptor ion channel domain-containing protein;Transient-receptor-potential-like protein): WBPaper00025141; WBPaper00030839 | enriched, WBPaper00030839; WBPaper00037950; WBPaper00065841
- srab-4 (Serpentine Receptor, class AB (Class A-like)): WBPaper00024667
- unc-40 (Netrin receptor unc-40): WBPaper00002571 | enriched, WBPaper00030839
- unc-7 (Innexin;Innexin unc-7): WBPaper00033138
- lgc-53 (Neur_chan_memb domain-containing protein): WBPaper00050525

Genes expressed here: enriched, WBPaper00030839; WBPaper00065841 (21):
- tbc-19 (TBC1 domain family member 2B)
- lron-5 (LRRCT domain-containing protein)
- col-130 (Nematode cuticle collagen N-terminal domain-containing protein)
- ces-1 (C2H2-type domain-containing protein)
- Y57G11C.20 (MSP domain-containing protein)
- cal-4 (EF-hand domain-containing protein)
- nrx-1 (Neurexin-3-beta)
- unc-17 (Vesicular acetylcholine transporter unc-17)
- egl-47 (putative G-protein coupled receptor egl-47)
- gar-2 (G-protein coupled receptors family 1 profile domain-containing protein;Muscarinic acetylcholine receptor gar-2)
- Y32F6A.4 (Amino acid transporter transmembrane domain-containing protein)
- pmp-3 (ATP-binding cassette sub-family D member 4)
- T13H5.1 (Receptor-type tyrosine-protein phosphatase kappa;Receptor-type tyrosine-protein phosphatase mu;protein-tyrosine-phosphatase)
- bar-1 (Beta-catenin/armadillo-related protein 1)
- prk-2 (Serine/threonine-protein kinase prk-2)
- F13E9.11 (uncharacterized protein)
- C01C4.3 (Protein kinase domain-containing protein;Putative serine/threonine-protein kinase C01C4.3)
- pxn-1 (Peroxidasin homolog pxn-1)
- twk-30 (Fibronectin type-III domain-containing protein)
- lin-17 (Frizzled-4)
- cha-1 (Choline O-acetyltransferase)

Genes expressed here: enriched, WBPaper00030839 (817):
aat-5, abhd-3.1, abl-1, abu-1, abu-14, acdh-6, add-1, adt-3, aex-3, AH10.2, aipr-1, ajm-1, aldo-1, algn-14, alh-11, apa-2, appg-2, aps-1, asg-1, asps-1, ast-1, athp-2, atl-1, attf-5, B0001.4,
B0336.13, B0336.7, B0507.1, bam-2, bath-19, bath-21, bath-30, bath-35, bath-36, baz-2, best-18, bli-5, blos-1, blos-7, blos-9, bpl-1, bus-8B, C01A2.6, C02E7.6, C02E7.7, C03E10.3, C03F11.4, C06E7.4, C07H6.2, C09E8.1,
C14A11.9, C15B12.1, C15C8.7, C15H9.5, C15H9.9, C16A11.4, C16H3.3, C17F4.2, C17F4.7, C17H12.2, C25A11.10, C25D7.10, C25D7.12, C26B9.2, C26F1.1, C27F2.6, C28C12.12, C29F4.3, C29G2.7, C30E1.9, C31B8.12, C31H5.5, C32F10.8, C33A12.4, C33D3.3,
C33F10.4, C34F11.2, C34F6.9, C36C5.15, C40A11.8, C42C1.12, C45B2.2, C49C3.8, C49C8.8, C50E10.1, C50F4.4, C53B7.2, C54G4.5, C55C3.3, cah-3, cal-2, cbd-1, ccep-135, ccnk-1, CD4.8, cdc-14, cdc-48.2, cdd-2, cdk-11.1, cdk-11.2,
cdk-5, cec-7, cec-8, ced-1, ced-12, ced-6, ced-7, ceh-44, ceh-84, chil-1, chtb-3, cima-1, cku-80, cla-1, clec-103, clec-12, clec-147, clec-209, clec-57, clp-4, clr-1, cls-3, cmd-1, coh-1, col-104,
col-109, col-111, col-113, col-115, col-118, col-14, col-156, col-161, col-180, col-34, col-41, col-48, col-58, col-65, col-73, col-77, col-97, comt-3, cpg-19, cpn-4, cpr-1, cpr-9, cuc-1, cul-1, cus-2,
cut-2, cyn-11, cyn-3, cyn-7, cyp-33C5, cyp-33C7, cyy-1, D2005.3, D2024.5, D2030.11, D2030.7, D2096.5, D2096.6, dbd-13, dbd-20, dbd-3, dbd-9, dcar-1, dct-10, dct-16, ddx-46, dgn-3, dhcr-7, dhhc-3, dhs-12,
dma-1, dnbp-1, dnc-1, dnj-1, dnj-23, dnj-3, dnj-8, dop-6, dpy-13, dpy-22, dpy-30, dpy-4, dpy-5, drh-1, dyrb-1, eat-18, egc-1, egl-10, egl-30, eif-3.C, eif-3.D, eif-3.L, ekl-1, elo-5, elpc-2,
emb-30, emr-1, emre-1, epg-5, ets-6, F07H5.4, F09F7.5, F09G8.7, F10D11.6, F10G7.5, F14D2.5, F14H3.15, F15D4.5, F15D4.6, F17C11.13, F17C11.6, F19B10.1, F19D8.2, F20B10.3, F21D5.5, F21E9.6, F21F3.6, F22D6.8, F22D6.9, F23H11.7,
F25B4.4, F27D4.6, F28B3.10, F28C6.10, F30F8.1, F31E3.2, F32D8.11, F32D8.12, F33A8.7, F33E2.10, F33G12.6, F34D10.3, F35H10.5, F36D4.5, F37C4.5, F41B4.3, F41E6.5, F41F3.3, F42G10.1, F42H10.2, F43E2.6, F43G6.17, F44E2.6, F44E2.9, F44E5.1,
F45E12.5, F45F2.9, F45G2.7, F46A8.3, F46H5.3, F48E3.2, F49E2.5, F49H12.2, F49H12.3, F53A3.7, F54G2.1, F55H2.7, F56A11.5, F58A4.2, F58B6.11, F58D5.2, F59C12.4, F59E12.16, F59E12.6, F59F4.3, famp-1, fbxa-100, fbxa-106, fbxa-153, fbxa-193,
fbxa-197, fbxa-212, fbxa-90, fezf-1, fis-2, fkb-8, flp-12, flp-2, flp-5, fmo-5, fog-2, ftn-2, ftt-2, ggtb-1, gid-8, gld-1, gldi-5, glh-1, glh-4, glod-4, gly-12, gmap-3, goa-1, gpa-9, gpb-1,
gpc-2, gpcp-1, gpd-3, gpx-4, gras-1, grd-14, grd-5, grd-6, grl-16, gst-14, gst-24, gst-29, gst-31, H06H21.37, haf-6, hcf-1, hda-11, hda-3, hda-5, hen-1, hgo-1, hil-7, hint-3, hip-1, his-71,
his-72, his-74, hmg-12, hpo-39, hrg-11.4, hrg-9, hst-1, htrl-1, hxk-1, hzl-1, idpb-4, idpc-1, idpc-2, idpp-12, idpp-13, idpp-7, idpp-8, idpp-9, ilys-4, ilys-5, immp-2, ins-18, ints-7, irg-5, irld-65,
ivd-1, jmjd-5, jph-1, K01A2.10, K01A2.12, K01A2.9, K02D10.4, K02E2.6, K02E2.8, K04C1.3, K05C4.9, K07A1.3, K07F5.6, K08D10.10, K08F9.4, K09D9.1, K09E9.3, K09F5.6, K10B2.4, K10C9.7, K12H6.5, kin-2, kin-4, klc-2, ksr-1,
lact-9, lbp-9, ldh-1, lec-1, lelo-1, letm-1, lev-10, lfi-1, lgc-21, lgg-3, lgx-1, lido-11, lido-12, lido-8, lig-4, lin-10, lin-13, lin-25, lin-61, lipl-5, lir-3, lmd-2, lmp-2, lon-2, lsm-5,
lsm-6, lsm-7, M01B12.4, M01G12.14, M02E1.1, M03F8.6, M195.2, madd-3, madf-1, mag-1, mai-1, mbk-2, mca-3, mcp-1, mct-4, mdf-1, mdh-2, mdt-28, mdt-29, mdt-31, mdt-9, meic-1, melo-1, memb-2, memo-1,
mif-1, mig-23, moa-2, mps-2, mpz-1, mre-11, mrp-6, mtcu-1, mtk-1, mtm-9, mtr-4, mup-4, mus-81, mutd-1, mvk-1, mxl-2, nape-1, nas-1, nas-30, nas-38, nas-8, ncbp-1, nduc-2, ndx-4, ned-8,
nekl-2, nep-18, nepr-1, nex-1, nhr-104, nhr-116, nhr-182, nhr-240, nhr-3, nhr-95, nkcc-1, nlp-57, nlp-80, nlp-81, noca-2, nra-1, nspg-9, nsph-4.1, nsph-4.2, nssp-44, nssp-58, nssp-63, nth-1, ntl-4, nubp-1,
nuo-3, oga-1, otpl-4, otub-1, pafo-1, pals-23, pals-31, par-5, pas-2, pbs-1, pbs-6, pcbd-1, pde-4, pdpr-1, pdr-1, pef-1, pfk-1.1, pgs-1, phaf-1, phat-2, pigo-1, pigx-1, piki-1, pinn-1, pitp-1,
pkc-1, plc-1, plg-1, plp-1, plpp-1.1, ppfr-1, pph-6, pph-7, ppm-1.A, pqn-13, pqn-15, pqn-36, pqn-39, pqn-54, pqn-63, prmn-1, prx-5, ptl-1, ptp-1, ptrg-1, pud-1.2, pud-2.2, R02D5.4, R03C1.1, R03G5.6,
R05F9.9, R07A4.2, R07C12.1, R07E4.3, R07E4.5, R07E5.11, R08H2.8, R09A8.5, R09F10.3, R09H3.2, R10E4.11, R11H6.2, R11H6.5, R12C12.5, R12C12.7, R12E2.15, R12E2.7, rab-11.1, rab-6.1, ram-2, rars-2, rde-12, ret-1, rev-3, rexd-1,
rgs-6, rho-1, ric-4, ric-7, rlbp-1, rme-8, rnh-2, rnp-2, romo-1, rpb-11, rpb-4, rpm-1, rpt-1, rrf-1, rsd-2, rskd-1, rsp-5, sago-2, sax-7, scbp-2, sdc-2, sec-15, sec-61.B, sedl-1, sel-11,
ser-4, sfxn-1.4, sfxn-2, sid-5, sig-7, skih-2, slo-2, slx-1, smg-8, snb-1, snf-5, snr-1, snr-6, snt-1, snu-13, soap-1, spas-1, spc-1, spe-15, spp-1, spp-2, spp-3, spp-5, sqt-2, srbc-31,
srd-43, srd-8, srg-18, srh-41, srh-70, sri-62, srp-8, srsx-25, srsx-5, srsx-6, srt-63, sru-27, sru-28, sru-46, srw-122, srw-40, srx-70, srxa-10, ssna-1, stau-1, str-253, str-57, sulp-6, sumv-2, sup-46,
supr-1, sut-6, svop-1, swsn-4, syd-2, syp-5, T04A8.18, T04D1.2, T04D3.5, T04D3.8, T05B9.1, T05E12.6, T08A9.13, T10B11.6, T10D4.6, T11G6.5, T13C2.2, T14B1.1, T16A9.5, T16G12.1, T16G12.12, T16G12.3, T17H7.7, T19D12.6, T20B12.5,
T21B10.3, T23G11.7, T25E4.1, T25F10.3, T26C11.4, T27E9.2, T27F6.7, T28A8.3, T28D9.1, T28F3.8, tag-342, tba-2, tba-4, tba-7, tbb-6, tbc-11, tbc-7, tbx-43, tcc-1, tin-9.1, tpan-1, tps-1, trpp-3, trpp-9, ttr-11,
ttr-57, tts-2, ttx-1, ubc-14, ubc-19, ubl-5, ubr-1, ubr-4, ubr-5, ubxn-1, ucr-2.1, ufm-1, uggt-1, ugt-46, unc-11, unc-112, unc-115, unc-14, unc-22, unc-26, unc-37, unc-44, unc-58, unc-68, usp-33,
usp28, VB0393L.2, vha-13, vps-72, W02G9.4, W03F8.2, W04A8.1, W04B5.2, W04B5.3, W04B5.8, W04C9.5, W08E12.2, W08E12.4, W08E12.5, W08E12.6, W09B6.4, W09C3.1, wdfy-3, wdr-20, wnk-1, xbp-1, Y102A5C.6, Y105C5A.15, Y105C5B.19, Y110A7A.7,
Y111B2A.12, Y111B2A.2, Y18H1A.4, Y19D10A.10, Y22D7AL.7, Y22D7AR.3, Y22D7AR.6, Y32H12A.8, Y34B4A.4, Y34B4A.7, Y34D9A.8, Y37D8A.8, Y37E11B.1, Y37H2B.1, Y37H2C.4, Y38E10A.24, Y38H6C.20, Y38H6C.7, Y39A1A.24, Y39A3CL.3, Y41D4A.6, Y41E3.1, Y41E3.21, Y43F8A.2, Y43F8B.10,
Y45F3A.1, Y46G5A.20, Y47D3A.20, Y47D7A.13, Y47H10A.4, Y48E1C.2, Y48G1BM.10, Y48G1BM.6, Y48G8AL.7, Y49E10.16, Y50D4B.1, Y51H4A.1, Y52B11B.1, Y53F4B.36, Y53F4B.45, Y53G8AL.1, Y54E5A.8, Y54F10BM.9, Y55F3BR.1, Y56A3A.2, Y57A10A.29, Y57A10A.3, Y57A10A.7, Y57E12AL.6, Y57G11C.1147,
Y57G7A.5, Y62E10A.13, Y62E10A.23, Y65B4A.7, Y67D8C.9, Y69H2.3, Y6E2A.4, Y6E2A.5, Y71F9B.1, Y71F9B.2, Y71G12B.23, Y73B3A.7, Y74C10AL.2, Y75B12B.1, Y75B7B.1, Y75B8A.39, Y7A5A.24, Y7A5A.5, Y82E9BR.17, Y82E9BR.18, ZC449.1, ZC477.3, ZC581.9, zer-1, zfp-3,
zhp-4, ZK1037.6, ZK131.11, ZK154.6, ZK180.5, ZK180.6, ZK265.7, ZK402.5, ZK512.4, ZK616.2, ZK662.2, ZK688.9, ZK858.5, ZK973.11, zmp-1, znfx-1, zyg-9

Genes expressed here: enriched, WBPaper00030839; WBPaper00037950; WBPaper00065841 (111):
- C50D2.6 (CPG4 domain-containing protein)
- Y54E2A.10 (uncharacterized protein)
- cpd-2 (Peptidase M14 domain-containing protein)
- hot-2 (Homolog of Odr-2 (Two))
- mig-1 (Frizzled-4)
- unc-5 (Netrin receptor unc-5)
- npr-39 (G-protein coupled receptors family 1 profile domain-containing protein)
- elt-1 (GATA-type domain-containing protein;Transcription factor elt-1)
- Y119C1B.3 (Transmembrane protein 26)
- Y72A10A.1 (F-box domain-containing protein;F-box/FBD/LRR-repeat protein;FBD domain-containing protein)
- F36H9.7 (UPAR/Ly6 domain-containing protein)
- gbb-1 (G-protein coupled receptors family 3 profile domain-containing protein;Gamma-aminobutyric acid type B receptor subunit 1)
- twk-29 (Potassium channel domain-containing protein)
- F08D12.12 (RING-type domain-containing protein)
- dop-5 (G-protein coupled receptors family 1 profile domain-containing protein)
- K09E4.4 (Alpha-N-acetylglucosaminidase)
- lin-2 (Protein lin-2)
- sng-1 (Synaptogyrin homolog 1)
- ZC155.2 (Histone H2A/H2B/H3 domain-containing protein)
- mctp-1 (C2 domain-containing protein)
- frpr-16 (G-protein coupled receptors family 1 profile domain-containing protein)
- dop-1 (Dopamine receptor 1)
- flp-32 (FMRF-Like Peptide)
- C44H4.6 (Protein kinase domain-containing protein)
- nlp-15 (Neuropeptide-Like Protein)
- sad-1 (Serine/threonine kinase SAD-1)
- F52A8.3 (uncharacterized protein)
- sto-6 (Band 7 domain-containing protein)
- nssp-11 (UPAR/Ly6 domain-containing protein)
- K05F1.1 (uncharacterized protein)
- Y46D2A.1 (CUB_2 domain-containing protein)
- cav-1 (Caveolin;Caveolin-1)
- D2007.2 (MSP domain-containing protein;Major sperm protein)
- dhs-17 (Retinol dehydrogenase 14)
- ttr-52 (Transthyretin-like protein 52)
- Y53F4B.12 (Amino acid permease/ SLC12A domain-containing protein)
- hpo-30 (Clc-like protein)
- hecw-1 (E3 ubiquitin-protein ligase hecw-1)
- dmsr-5 (G-protein coupled receptors family 1 profile domain-containing protein)
- cutl-19 (Cuticlin-like protein 19)
- nep-21 (Neprilysin-2;Neprilysin-21)
- twk-40 (Potassium channel domain-containing protein)
- msh-5 (MutS protein homolog 5)
- hot-6 (Protein quiver)
- pqn-52 (DUF1080 domain-containing protein)

Identifier: WBbt:0005339
Parent terms: is a motor neuron; is a cholinergic neuron
Child terms with annotated genes: VA12 (751); VA11 (351); VA10 (346); VA9 (163); VA8 (201); VA7 (201); VA6 (201); VA5 (201); VA4 (365); VA3 (447); VA2 (366); VA1 (593)
